WWC2 (Homo sapiens): relations recorded in curated interaction databases

WWC2 interacts with CRYAA (BioGRID) [PMID 24453475]; DLC1 (BioGRID) [PMID 24682284]; DYNLL1 (BioGRID) [PMID 33961781, 35271311]; DYNLL2 (BioGRID) [PMID 33961781, 35271311]; EGFR (BioGRID) [PMID 28065597]; ENTREP1 (IntAct) [PMID 34927784]; HNRNPH1 (BioGRID) [PMID 26760575]; LATS1 (BioGRID) [PMID 24682284]; LATS2 (BioGRID) [PMID 24682284]; LDLRAD4 (IntAct/BioGRID) [PMID 26186194, 28514442, 33961781]; PRKCA (BioGRID) [PMID 24682284]; PTPN14 (BioGRID) [PMID 22948661, 27432908, 28675297]; PTPN21 (IntAct/BioGRID) [PMID 27432908, 27880917]; REPS1 (BioGRID) [PMID 21988832]; RHPN1 (IntAct/BioGRID) [PMID 28514442, 33961781]; RUVBL1 (IntAct) [PMID 17353931]; SFN (IntAct/BioGRID) [PMID 36931259]; VIRMA (BioGRID) [PMID 29507755]; WWC1 (BioGRID) [PMID 24682284]; WWC3 (BioGRID) [PMID 24682284]; XPO1 (BioGRID) [PMID 26673895]; YAP1 (BioGRID) [PMID 30472188]; YWHAB (IntAct/BioGRID) [PMID 28514442, 33961781, 35271311, 36931259]; YWHAE (IntAct/BioGRID) [PMID 35271311, 36931259]; YWHAG (IntAct/BioGRID) [PMID 28514442, 33961781, 35271311, 36931259].
WWC2 interacts with YWHAH (IntAct/BioGRID) [PMID 28514442, 33961781, 35271311, 36931259]; YWHAQ (IntAct/BioGRID) [PMID 15161933, 36931259]; YWHAZ (IntAct/BioGRID) [PMID 15161933, 35271311, 36931259].